GAL
Homo sapiens, miEAA, miRTarBase mature

microRNAs (8):
hsa-miR-20a-3p, hsa-miR-345-5p, hsa-miR-4522, hsa-miR-4671-5p, hsa-miR-4699-5p, hsa-miR-7151-5p, hsa-miR-885-5p, hsa-miR-889-5p
